Organism: Homo sapiens
Source: miEAA, miRTarBase mature

microRNAs (6):
hsa-miR-15b-5p, hsa-miR-23b-3p, hsa-miR-31-5p, hsa-miR-34a-5p, hsa-miR-7-5p, hsa-miR-93-3p

microRNA set: DNAJC5
